Organism: Homo sapiens
Source: Probes & Drugs

Targets (4):
- RECQL (RecQ like helicase): biochemical pActivity 5.4
- ALDH1A1 (aldehyde dehydrogenase 1 family member A1): biochemical pActivity 4.4
- MEN1 (menin 1): biochemical pActivity 4.45
- KMT2A (lysine methyltransferase 2A): biochemical pActivity 4.45

Compound: PD226274
